Organism: Xenopus tropicalis
Source: Alliance of Genome Resources disease annotations
Evidence codes: IEA electronic annotation

Associated genes (2):
- dlx4 (distal-less homeobox 4): implicated via orthology, IEA based on Dlx6 (Mmu)
- dlx5 (distal-less homeobox 5): implicated via orthology, IEA based on DLX5 (Hsa), Dlx5 (Mmu)

Disease: split hand-foot malformation 1
A split-hand/foot malformation that has material basis in contiguous gene mutations caused by deletion, duplication, or rearrangement of chromosome 7q21.3 involving the DSS1, DLX5, and DLX6 genes and possible regulatory elements in the region.
Identifier: DOID:0090021
Synonyms: DLX6-RELATED CONDITION; SHFD1; SHFM1; SHSF1; split-hand/foot malformation 1 with or without deafness; split hand foot deformity 1
Parent terms: is a autosomal dominant disease; is a split hand-foot malformation
